Organism: Homo sapiens
Source: DisGeNET, all sources
Class: Laboratory or Test Result

Score 0.1 to 0.3 (8):
CHRNA3 GCKR HPN PSMC3 RPS11 FRMD5 MIR22HG HPN-AS1

Disease: Serum albumin level
UMLS: C0728877
